Set: CD53
Species: Homo sapiens
Database: Harmonizome dataset Pathway Commons Protein-Protein Interactions
Description: CD53 molecule. The protein encoded by this gene is a member of the transmembrane 4 superfamily, also known as the tetraspanin family. Most of these members are cell-surface proteins that are characterized by the presence of four hydrophobic domains. The proteins mediate signal transduction events that play a role in the regulation of cell development, activation, growth and motility. This encoded protein is a cell surface glycoprotein that is known to complex with integrins. It contributes to the transduction of CD2-generated signals in T cells and natural killer cells and has been suggested to play a role in growth regulation. Familial deficiency of this gene has been linked to an immunodeficiency associated with recurrent infectious diseases caused by bacteria, fungi and viruses. Alternative splicing results in multiple transcript variants encoding the same protein. [provided by RefSeq, Jul 2008] (NCBI Entrez Gene Database, 963)
Link: http://www.ncbi.nlm.nih.gov/gene/963
Set type: interacting protein
Association: protein-protein associations from low-throughput or high-throughput protein-protein interaction data
Measurement: association by data aggregation

Genes (13):
CD2 CD4 CD81 CD82 CD9 GGT1 IL2 IL4 ITGA4 ITGB1 MS4A1 PRKCA SRPK2
